Organism: Homo sapiens
Source: miEAA, miRWalk GO mature

microRNAs (49):
- hsa-miR-130b-5p
- hsa-miR-106a-5p
- hsa-let-7a-5p
- hsa-miR-30a-5p
- hsa-miR-203a-3p
- hsa-miR-146a-5p
- hsa-miR-98-5p
- hsa-miR-30d-5p
- hsa-miR-24-3p
- hsa-miR-421
- hsa-miR-215-5p
- hsa-miR-877-3p
- hsa-miR-196a-5p
- hsa-miR-149-5p
- hsa-miR-181a-5p
- hsa-miR-940
- hsa-miR-1-3p
- hsa-miR-330-3p
- hsa-miR-99a-5p
- hsa-miR-331-3p
- hsa-miR-504-5p
- hsa-miR-27a-3p
- hsa-miR-17-5p
- hsa-miR-29a-3p
- hsa-miR-34a-5p
- hsa-miR-21-5p
- hsa-miR-92b-3p
- hsa-miR-155-5p
- hsa-miR-138-5p
- hsa-miR-505-5p
- hsa-let-7b-5p
- hsa-miR-16-5p
- hsa-miR-340-5p
- hsa-miR-192-5p
- hsa-miR-615-3p
- hsa-miR-935
- hsa-miR-92a-3p
- hsa-miR-222-3p
- hsa-miR-7-5p
- hsa-miR-210-3p
- hsa-miR-26b-5p
- hsa-miR-19a-3p
- hsa-miR-598-3p
- hsa-miR-375-3p
- hsa-miR-221-3p
- hsa-miR-124-3p
- hsa-miR-629-3p
- hsa-miR-15b-5p
- hsa-miR-128-3p

microRNA set: GO0008625 extrinsic apoptotic signaling pathway via death domain receptors
